GO term: type 2 fibroblast growth factor receptor binding
Species: Gallus gallus
Database: Gene Ontology annotations
Description: Binding to a type 2 fibroblast growth factor receptor (FGFR2).
Identifier: GO:0005111
Synonyms: FGFR2 binding; heartless binding
Parent terms: is a fibroblast growth factor receptor binding
Aspect: molecular function
Evidence codes: IBA biological aspect of ancestor; IEA electronic annotation

Genes annotated directly (2):
- FGF10 (fibroblast growth factor 10): enables, IBA; IEA
- FGF8 (fibroblast growth factor 8): enables, IBA
